Gene list: Endothelial Cell Trachea CL:0000115
Species: Mus musculus
Database: Enrichr library Tabula Muris
Set type: marker genes of a cell type
Resource: https://tabula-muris.ds.czbiohub.org/

Genes (83):
- Acer2 (alkaline ceramidase 2)
- Aplnr (apelin receptor)
- Apold1 (apolipoprotein L domain containing 1)
- Arap3 (ArfGAP with RhoGAP domain, ankyrin repeat and PH domain 3)
- Arhgef15 (Rho guanine nucleotide exchange factor 15)
- Bcam (basal cell adhesion molecule)
- Bcl6b (B cell CLL/lymphoma 6, member B)
- Btnl9 (butyrophilin-like 9)
- C1qtnf9 (C1q and tumor necrosis factor related protein 9)
- Cd300lg (CD300 molecule like family member G)
- Cd38 (CD38 antigen)
- Cd93 (CD93 antigen)
- Cdh5 (cadherin 5)
- Csf3 (colony stimulating factor 3 (granulocyte))
- Cyyr1 (cysteine and tyrosine-rich protein 1)
- Dll4 (delta like canonical Notch ligand 4)
- Ecscr (endothelial cell surface expressed chemotaxis and apoptosis regulator)
- Ednrb (endothelin receptor type B)
- Efnb2 (ephrin B2)
- Egfl7 (EGF-like domain 7)
- Emcn (endomucin)
- Enpp6 (ectonucleotide pyrophosphatase/phosphodiesterase 6)
- Esam (endothelial cell-specific adhesion molecule)
- Esm1 (endothelial cell-specific molecule 1)
- F11r (F11 receptor)
- Fabp4 (fatty acid binding protein 4, adipocyte)
- Fam167b (family with sequence similarity 167, member B)
- Flt1 (FMS-like tyrosine kinase 1)
- Flt4 (FMS-like tyrosine kinase 4)
- Fut2 (fucosyltransferase 2)
- Gimap4 (GTPase, IMAP family member 4)
- Gimap5 (GTPase, IMAP family member 5)
- Gimap6 (GTPase, IMAP family member 6)
- Gngt2 (guanine nucleotide binding protein (G protein), gamma transducing activity polypeptide 2)
- Gpihbp1 (GPI-anchored HDL-binding protein 1)
- Gpr4 (G protein-coupled receptor 4)
- Icam2 (intercellular adhesion molecule 2)
- Ifi44 (interferon-induced protein 44)
- Kank3 (KN motif and ankyrin repeat domains 3)
- Kdr (kinase insert domain protein receptor)
- Klhl4 (kelch-like 4)
- Lrg1 (leucine-rich alpha-2-glycoprotein 1)
- Mcf2l (mcf.2 transforming sequence-like)
- Mmrn2 (multimerin 2)
- Myct1 (myc target 1)
- Nherf2 (NHERF family PDZ scaffold protein 2)
- Nos3 (nitric oxide synthase 3, endothelial cell)
- Notch4 (notch 4)
- Palmd (palmdelphin)
- Parvb (parvin, beta)
- Pcdh17 (protocadherin 17)
- Pcp4l1 (Purkinje cell protein 4-like 1)
- Pde2a (phosphodiesterase 2A, cGMP-stimulated)
- Pecam1 (platelet/endothelial cell adhesion molecule 1)
- Podxl (podocalyxin-like)
- Rbp7 (retinol binding protein 7, cellular)
- Prkch (protein kinase C, eta)
- Ptprb (protein tyrosine phosphatase receptor type B)
- Rapgef5 (Rap guanine nucleotide exchange factor (GEF) 5)
- Rasgrf2 (RAS protein-specific guanine nucleotide-releasing factor 2)
- Rasgrp3 (RAS, guanyl releasing protein 3)
- Rasip1 (Ras interacting protein 1)
- Rnd1 (Rho family GTPase 1)
- Robo4 (roundabout guidance receptor 4)
- Rtp3 (receptor transporter protein 3)
- S1pr1 (sphingosine-1-phosphate receptor 1)
- Scarf1 (scavenger receptor class F, member 1)
- Selp (selectin, platelet)
- Sema7a (sema domain, immunoglobulin domain (Ig), and GPI membrane anchor, (semaphorin) 7A)
- Sh2d3c (SH2 domain containing 3C)
- She (src homology 2 domain-containing transforming protein E)
- Slfn5 (schlafen 5)
- Sox17 (SRY (sex determining region Y)-box 17)
- Sox18 (SRY (sex determining region Y)-box 18)
- Sox7 (SRY (sex determining region Y)-box 7)
- Stmn2 (stathmin-like 2)
- Tcf15 (transcription factor 15)
- Tek (TEK receptor tyrosine kinase)
- Thrsp (thyroid hormone responsive)
- Tie1 (tyrosine kinase with immunoglobulin-like and EGF-like domains 1)
- Tinagl1 (tubulointerstitial nephritis antigen-like 1)
- Unc45b (unc-45 myosin chaperone B)
- Ushbp1 (USH1 protein network component harmonin binding protein 1)
